# monosaccharide metabolic process

Organism: Arabidopsis thaliana
Source: Gene Ontology annotations
Aspect: biological process
Evidence codes: IBA biological aspect of ancestor; IEA electronic annotation; IMP mutant phenotype

The chemical reactions and pathways involving monosaccharides, the simplest carbohydrates. They are polyhydric alcohols containing either an aldehyde or a keto group and between three to ten or more carbon atoms. They form the constitutional repeating units of oligo- and polysaccharides.

Genes annotated directly (2):
- GalAK (galacturonic acid kinase): involved in, IEA
- CRB (chloroplast RNA binding protein): involved in, IMP PMID:21087810; IBA

Genes annotated directly: involved in, IBA (6):
CSP41A, RHD1, UGE1, UGE2, UGE3, UGE5

Further genes annotated to more specific terms (149):
- HKL3 (hexokinase-like 3)
- PPC2 (phosphoenolpyruvate carboxylase 2)
- G6PD1 (glucose-6-phosphate dehydrogenase 1)
- BGAL5 (beta-galactosidase 5)
- AT1G22170 (Phosphoglycerate mutase family protein)
- GolS10 (Nucleotide-diphospho-sugar transferases superfamily protein)
- PGK (phosphoglycerate kinase)
- ATKDSA2 (Aldolase superfamily protein)
- AT1G47845 (hexokinase)
- GolS6 (galactinol synthase 6)
- XK-2 (xylulose kinase-2)
- HCEF1 (high cyclic electron flow 1)
- GAPB (glyceraldehyde-3-phosphate dehydrogenase B subunit)
- AT1G50390 (pfkB-like carbohydrate kinase family protein)
- FBA5 (Aldolase superfamily protein)
- AT2G04060 (glycosyl hydrolase family 35 protein)
- G6PD2 (glucose-6-phosphate dehydrogenase 2)
- G6PD5 (glucose-6-phosphate dehydrogenase 5)
- BGAL12 (beta-galactosidase 12)
- GAPA-2 (glyceraldehyde 3-phosphate dehydrogenase A subunit 2)
- GulLO1 (D-arabinono-1,4-lactone oxidase family protein)
- FBA4 (Aldolase superfamily protein)
- BGAL11 (beta-galactosidase 11)
- GulLO7 (FAD-dependent oxidoreductase family protein)
- GER1
- AT5G51830 (pfkB-like carbohydrate kinase family protein)
- BGAL3 (beta-galactosidase 3)
- AT3G17940 (Galactose mutarotase-like superfamily protein)
- VTC2 (GDP-L-galactose phosphorylase 1)
- FUC1 (alpha-L-fucosidase 1)
- AT5G36270 (miscRNA)
- AT2G28755 (UDP-D-glucuronate carboxy-lyase-like protein)
- AT3G47800 (Galactose mutarotase-like superfamily protein)
- GolS7 (galactinol synthase 7)
- AT2G40860 (protein kinase family protein / protein phosphatase 2C (PP2C) family protein)
- UXS5 (UDP-XYL synthase 5)
- BGAL7 (beta-galactosidase 7)
- GulLO4 (D-arabinono-1,4-lactone oxidase family protein)
- DPE1 (disproportionating enzyme)
- CYB-1 (cytochrome B561-1)
- FBA6 (Aldolase superfamily protein)
- GolS3 (galactinol synthase 3)
- AT5G64380 (Inositol monophosphatase family protein)
- AT5G44360 (FAD-binding Berberine family protein)
- AT4G20460 (NAD(P)-binding Rossmann-fold superfamily protein)
- AT1G17160 (pfkB-like carbohydrate kinase family protein)
- FUT11 (fucosyltransferase 11)
- iPGAM1 (Phosphoglycerate mutase, 2,3-bisphosphoglycerate-independent)
- G6PD6 (glucose-6-phosphate dehydrogenase 6)
- BGAL16 (beta-galactosidase 16)
- AT1G56190 (Phosphoglycerate kinase family protein)
- GAPC1 (glyceraldehyde-3-phosphate dehydrogenase C subunit 1)
- AT4G10260 (pfkB-like carbohydrate kinase family protein)
- BGAL8 (beta-galactosidase 8)
- FBA2 (fructose-bisphosphate aldolase 2)
- iPGAM2 (Phosphoglycerate mutase, 2,3-bisphosphoglycerate-independent)
- UXS3 (UDP-glucuronic acid decarboxylase 3)
- BGAL4 (beta-galactosidase 4)
- AT4G20860 (FAD-binding Berberine family protein)
- GLDH (L-galactono-1,4-lactone dehydrogenase)
- BGAL10 (beta-galactosidase 10)
- AT1G06020 (pfkB-like carbohydrate kinase family protein)
- DHAR3 (dehydroascorbate reductase 1)
- GAPCP-2 (glyceraldehyde-3-phosphate dehydrogenase of plastid 2)
- AT5G42740 (Sugar isomerase (SIS) family protein)
- ASD2 (alpha-L-arabinofuranosidase 2)
- GolS5 (galactinol synthase 5)
- DIN9 (Mannose-6-phosphate isomerase, type I)
- BGAL14 (beta-galactosidase 14)
- BGAL2 (beta-galactosidase 2)
- PPC1 (phosphoenolpyruvate carboxylase 1)
- FBP (Inositol monophosphatase family protein)
- MUM2 (Glycosyl hydrolase family 35 protein)
- GME (GDP-D-mannose 3',5'-epimerase)
- PGK1 (phosphoglycerate kinase 1)
- AT3G26720 (Glycosyl hydrolase family 38 protein)
- PCK1 (phosphoenolpyruvate carboxykinase 1)
- AT5G12960 (proline-tRNA ligase (DUF1680))
- GulLO6 (D-arabinono-1,4-lactone oxidase family protein)
- GMII (golgi alpha-mannosidase II)
- AT5G18200 (putative galactose-1-phosphate uridyltransferase)
- AT3G42850 (Mevalonate/galactokinase family protein)
- PPC3 (phosphoenolpyruvate carboxylase 3)
- HXK1 (hexokinase 1)
- UXS4 (UDP-xylose synthase 4)
- AT5G15140 (Galactose mutarotase-like superfamily protein)
- AT3G01260 (Galactose mutarotase-like superfamily protein)
- UXS1 (UDP-glucuronic acid decarboxylase 1)
- BGAL15 (beta-galactosidase 15)
- DHAR1 (dehydroascorbate reductase)
- MUR4 (NAD(P)-binding Rossmann-fold superfamily protein)
- FBA8 (Aldolase superfamily protein)
- GALK (Mevalonate/galactokinase family protein)
- AT1G06030 (pfkB-like carbohydrate kinase family protein)
- GolS4 (galactinol synthase 4)
- AT1G19550 (Glutathione S-transferase family protein)
- MIOX4 (myo-inositol oxygenase 4)
- GulLO2 (D-arabinono-1,4-lactone oxidase family protein)
- HXK2 (hexokinase 2)
- PPC4 (phosphoenolpyruvate carboxylase 4)
- MEE25 (NAD(P)-binding Rossmann-fold superfamily protein)
- GAPC2 (glyceraldehyde-3-phosphate dehydrogenase C2)
- GAPCP-1 (glyceraldehyde-3-phosphate dehydrogenase of plastid 1)
- CYT1 (Glucose-1-phosphate adenylyltransferase family protein)
- FBA1 (fructose-bisphosphate aldolase 1)
- AT2G31390 (pfkB-like carbohydrate kinase family protein)
- MUR3 (Exostosin family protein)
- PDE345 (Aldolase superfamily protein)
- BGAL1 (beta galactosidase 1)
- HXK3 (hexokinase 3)
- AT5G13980 (Glycosyl hydrolase family 38 protein)
- DUR (NAD(P)-binding Rossmann-fold superfamily protein)
- AT3G59480 (pfkB-like carbohydrate kinase family protein)
- ARA1 (arabinose kinase)
- AT2G16730 (glycosyl hydrolase family 35 protein)
- VTC4 (Inositol monophosphatase family protein)
- DHAR2 (dehydroascorbate reductase 2)
- G6PD3 (glucose-6-phosphate dehydrogenase 3)
- GulLO3 (D-arabinono-1,4-lactone oxidase family protein)
- VTC5 (GDP-L-galactose phosphorylase VITAMIN C DEFECTIVE 5 (VTC5))
- HKL1 (hexokinase-like 1)
- ACYB-2 (Cytochrome b561/ferric reductase transmembrane protein family)
- AT4G30310 (FGGY family of carbohydrate kinase)
- TPI (triosephosphate isomerase)
- F2KP (fructose-2,6-bisphosphatase)
- SBPASE (sedoheptulose-bisphosphatase)
- PGM
- AT5G66150 (Glycosyl hydrolase family 38 protein)
- RGP2 (reversibly glycosylated polypeptide 2)
- ATHXK4 (Hexokinase)
- GAPA (glyceraldehyde 3-phosphate dehydrogenase A subunit)
- AT4G33670 (NAD(P)-linked oxidoreductase superfamily protein)
- AtkdsA1 (Aldolase-type TIM barrel family protein)
- PGI1 (phosphoglucose isomerase 1)
- UXS6 (UDP-XYL synthase 6)
- PCK2 (phosphoenolpyruvate carboxykinase 2)
- GolS2 (galactinol synthase 2)
- PMM (phosphomannomutase)
- AUD1 (NAD(P)-binding Rossmann-fold superfamily protein)
- TIM (triosephosphate isomerase)
- BGAL17 (beta-galactosidase 17)
- BGAL9 (beta galactosidase 9)
- G6PD4 (glucose-6-phosphate dehydrogenase 4)
- FBA7 (Aldolase superfamily protein)
- GolS1 (galactinol synthase 1)
- ASD1 (alpha-L-arabinofuranosidase 1)
- AT1G66430 (pfkB-like carbohydrate kinase family protein)
- GulLO5 (D-arabinono-1,4-lactone oxidase family protein)
- AT5G21100 (Plant L-ascorbate oxidase)

Identifier: GO:0005996
Synonyms: monosaccharide metabolism
Parent terms: is a carbohydrate metabolic process; is a small molecule metabolic process
Child terms with annotated genes: hexose metabolic process (116); pentose metabolic process (17); L-ascorbic acid metabolic process (26); monosaccharide biosynthetic process (51); monosaccharide catabolic process (32); D-galacturonate metabolic process (1)
